# DNA topoisomerase binding

Organism: Homo sapiens
Source: Gene Ontology annotations
Aspect: molecular function
Evidence codes: IBA biological aspect of ancestor; IPI physical interaction

Binding to a DNA topoisomerase.

Genes annotated directly (4):
- NUCLEOLIN (nucleolin multifunctional protein): enables, IPI with TOP1 PMID:8567649
- SETMAR (SET and mariner transposase domain methyltransferase): enables, IPI with TOP2A PMID:18790802; IPI with TOP2A PMID:20457750; IBA
- SRSF1 (serine and arginine rich splicing factor 1): enables, IPI with TOP1 PMID:9611241
- TOPORS (TOP1 binding arginine/serine rich protein, E3 ubiquitin ligase): enables, IPI with TOP1 PMID:10352183

Identifier: GO:0044547
Parent terms: is a enzyme binding
